Organism: Xenopus tropicalis
Source: Alliance of Genome Resources disease annotations
Evidence codes: IEA electronic annotation

Associated genes (1):
- kif14 (kinesin family member 14): implicated via orthology, IEA based on KIF14 (Hsa)

Disease: primary autosomal recessive microcephaly 20
A primary autosomal recessive microcephaly that has material basis in homozygous or compound heterozygous mutation in the KIF14 gene on chromosome 1q31.
Identifier: DOID:0051031
Synonyms: MCPH20
Parent terms: is a autosomal recessive primary microcephaly
